Gene list: Agitation
Species: Homo sapiens
Database: Harmonizome dataset DisGeNET Gene-Phenotype Associations
Link: https://www.disgenet.org/browser/0/1/0/C1963060
Set type: phenotype
Association: gene-phenotype associations curated from genetic association studies
Measurement: genetic association by data aggregation from genome-wide association and other genetic association studies

Genes (108):
- ABCA7 (ATP binding cassette subfamily A member 7)
- ABCC8 (ATP binding cassette subfamily C member 8)
- ACAT1 (acetyl-CoA acetyltransferase 1)
- ADA2 (adenosine deaminase 2)
- AFF2 (ALF transcription elongation factor 2)
- AMY1A (amylase alpha 1A)
- AMY1B (amylase alpha 1B)
- AMY1C (amylase alpha 1C)
- ANG (angiogenin)
- ANXA11 (annexin A11)
- APP (amyloid beta precursor protein)
- ATXN2 (ataxin 2)
- BDNF (brain derived neurotrophic factor)
- BRAT1 (BRCA1 associated ATM activator 1)
- C9orf72 (C9orf72-SMCR8 complex subunit)
- CACNA1A (calcium voltage-gated channel subunit alpha1 A)
- CAMK2B (calcium/calmodulin dependent protein kinase II beta)
- CCHCR1 (coiled-coil alpha-helical rod protein 1)
- CCNF (cyclin F)
- CCRL2 (C-C motif chemokine receptor like 2)
- CFAP410 (cilia and flagella associated protein 410)
- CHCHD10 (coiled-coil-helix-coiled-coil-helix domain containing 10)
- CHMP2B (charged multivesicular body protein 2B)
- CTNNB1 (catenin beta 1)
- DAO (D-amino acid oxidase)
- DCTN1 (dynactin subunit 1)
- DEAF1 (DEAF1 transcription factor)
- DLX4 (distal-less homeobox 4)
- DNAJC13 (DnaJ heat shock protein family (Hsp40) member C13)
- DNAJC6 (DnaJ heat shock protein family (Hsp40) member C6)
- DNTT (DNA nucleotidylexotransferase)
- ECE1 (endothelin converting enzyme 1)
- EIF2AK1 (eukaryotic translation initiation factor 2 alpha kinase 1)
- EIF2S3 (eukaryotic translation initiation factor 2 subunit gamma)
- EIF4EBP1 (eukaryotic translation initiation factor 4E binding protein 1)
- EIF4G1 (eukaryotic translation initiation factor 4 gamma 1)
- EPHA4 (EPH receptor A4)
- ERBB4 (erb-b2 receptor tyrosine kinase 4)
- FIG4 (FIG4 phosphoinositide 5-phosphatase)
- FUS (FUS DNA/RNA binding protein)
- GABBR2 (gamma-aminobutyric acid type B receptor subunit 2)
- GBA1 (glucosylceramidase beta 1)
- GIGYF2 (GRB10 interacting GYF protein 2)
- GLE1 (GLE1 RNA export mediator)
- GLT8D1 (glycosyltransferase 8 domain containing 1)
- GNAS (GNAS complex locus)
- GRN (granulin precursor)
- HCRT (hypocretin neuropeptide precursor)
- HNF1A (HNF1 homeobox A)
- HNF4A (hepatocyte nuclear factor 4 alpha)
- HNRNPA1 (heterogeneous nuclear ribonucleoprotein A1)
- HSD17B10 (hydroxysteroid 17-beta dehydrogenase 10)
- HTRA2 (HtrA serine peptidase 2)
- HTT (huntingtin)
- IGF1R (insulin like growth factor 1 receptor)
- IRS1 (insulin receptor substrate 1)
- KCNJ11 (potassium inwardly rectifying channel subfamily J member 11)
- LHX3 (LIM homeobox 3)
- LIN28A (lin-28 RNA binding posttranscriptional regulator A)
- LRRK2 (leucine rich repeat kinase 2)
- MATR3 (matrin 3)
- NAGS (N-acetylglutamate synthase)
- NDST1 (N-deacetylase and N-sulfotransferase 1)
- NEFH (neurofilament heavy chain)
- NEK1 (NIMA related kinase 1)
- OPTN (optineurin)
- PAEP (progestagen associated endometrial protein)
- PAK3 (p21 (RAC1) activated kinase 3)
- PARK7 (Parkinsonism associated deglycase)
- PDE11A (phosphodiesterase 11A)
- PFN1 (profilin 1)
- PINK1 (PTEN induced kinase 1)
- PODXL (podocalyxin like)
- PON1 (paraoxonase 1)
- PON2 (paraoxonase 2)
- PON3 (paraoxonase 3)
- PPARGC1A (PPARG coactivator 1 alpha)
- PRDM10 (PR/SET domain 10)
- PRKAR1A (protein kinase cAMP-dependent type I regulatory subunit alpha)
- PRKN (parkin RBR E3 ubiquitin protein ligase)
- PRPH (peripherin)
- PSEN1 (presenilin 1)
- PSEN2 (presenilin 2)
- PTS (6-pyruvoyltetrahydropterin synthase)
- REST (RE1 silencing transcription factor)
- SLC6A3 (solute carrier family 6 member 3)
- SNCA (synuclein alpha)
- SOD1 (superoxide dismutase 1)
- SORL1 (sortilin related receptor 1)
- SPAST (spastin)
- SPHK1 (sphingosine kinase 1)
- SQSTM1 (sequestosome 1)
- SUOX (sulfite oxidase)
- TAF15 (TATA-box binding protein associated factor 15)
- TARDBP (TAR DNA binding protein)
- TBK1 (TANK binding kinase 1)
- TOMM40 (translocase of outer mitochondrial membrane 40)
- TREM2 (triggering receptor expressed on myeloid cells 2)
- TSHR (thyroid stimulating hormone receptor)
- UBQLN2 (ubiquilin 2)
- UCHL1 (ubiquitin C-terminal hydrolase L1)
- UCP2 (uncoupling protein 2)
- UNC13A (unc-13 homolog A)
- VAPB (VAMP associated protein B and C)
- VCP (valosin containing protein)
- VPS13C (vacuolar protein sorting 13 homolog C)
- VPS35 (VPS35 retromer complex component)
- WAC (WW domain containing adaptor with coiled-coil)
